Organism: Arabidopsis thaliana
Source: Gene Ontology annotations
Aspect: biological process
Evidence codes: IGI genetic interaction; IMP mutant phenotype; ISS sequence or structural similarity; NAS non-traceable author statement; TAS traceable author statement

Genes annotated directly (39):
- EXLA1 (expansin-like A1): acts upstream of or within, NAS PMID:11641069 | involved in, ISS
- EXLA2 (expansin-like A2): acts upstream of or within, NAS PMID:11641069 | involved in, ISS
- EXLA3 (expansin-like A3): acts upstream of or within, NAS PMID:11641069 | involved in, ISS
- EXLB1 (expansin-like B1): involved in, ISS
- EXP26 (expansin-A25 protein): acts upstream of or within, NAS PMID:11641069 | involved in, ISS
- EXP3 (Barwin-like endoglucanases superfamily protein): acts upstream of or within, NAS PMID:11641069 | involved in, ISS
- EXPA1 (expansin A1): acts upstream of or within, NAS PMID:11641069 | involved in, ISS
- EXPA10 (expansin A10): acts upstream of or within, IMP PMID:10931949; NAS PMID:11641069 | involved in, ISS
- EXPA11 (expansin 11): acts upstream of or within, NAS PMID:11641069 | involved in, ISS
- EXPA12 (expansin 12): acts upstream of or within, NAS PMID:11641069 | involved in, ISS
- EXPA13 (expansin A13): acts upstream of or within, NAS PMID:11641069 | involved in, ISS
- EXPA14 (expansin A14): acts upstream of or within, NAS PMID:11641069 | involved in, TAS PMID:22974309; ISS
- EXPA15 (expansin A15): acts upstream of or within, NAS PMID:11641069 | involved in, ISS
- EXPA16 (expansin A16): acts upstream of or within, NAS PMID:11641069 | involved in, ISS
- EXPA17 (expansin A17): acts upstream of or within, NAS PMID:11641069 | involved in, TAS PMID:23872272; ISS
- EXPA18 (expansin A18): acts upstream of or within, NAS PMID:11641069 | involved in, ISS
- EXPA2 (expansin A2): acts upstream of or within, NAS PMID:11641069 | involved in, ISS
- EXPA20 (expansin A20): acts upstream of or within, NAS PMID:11641069 | involved in, ISS
- EXPA21 (expansin A21): acts upstream of or within, NAS PMID:11641069 | involved in, ISS
- EXPA22 (expansin A22): acts upstream of or within, NAS PMID:11641069 | involved in, ISS
- EXPA23 (expansin A23): acts upstream of or within, NAS PMID:11641069 | involved in, ISS
- EXPA24 (expansin A24): acts upstream of or within, NAS PMID:11641069 | involved in, ISS
- EXPA25 (expansin A25): acts upstream of or within, NAS PMID:11641069 | involved in, ISS
- EXPA4 (expansin A4): acts upstream of or within, NAS PMID:11641069 | involved in, ISS
- EXPA5 (expansin A5): acts upstream of or within, NAS PMID:11641069 | involved in, ISS
- EXPA6 (expansin A6): acts upstream of or within, NAS PMID:11641069 | involved in, ISS
- EXPA7 (expansin A7): acts upstream of or within, NAS PMID:11641069 | involved in, ISS
- EXPA8 (expansin A8): acts upstream of or within, NAS PMID:11641069 | involved in, ISS
- EXPA9 (expansin A9): acts upstream of or within, NAS PMID:11641069 | involved in, ISS
- EXPB1 (expansin B1): acts upstream of or within, NAS PMID:11641069 | involved in, ISS
- EXPB2 (expansin B2): acts upstream of or within, NAS PMID:11641069 | involved in, ISS
- EXPB3 (expansin B3): acts upstream of or within, NAS PMID:11641069 | involved in, ISS
- EXPB4 (expansin B4): acts upstream of or within, NAS PMID:11641069 | involved in, ISS
- EXPB5 (expansin B5): acts upstream of or within, NAS PMID:11641069 | involved in, ISS
- EXPB6 (beta expansin 6): involved in, ISS
- GH9B18 (glycosyl hydrolase 9B18): acts upstream of or within, IGI with MAN7 PMID:29348141
- HDG11 (homeodomain GLABROUS 11): acts upstream of or within, IMP PMID:24821957
- MAN7 (Glycosyl hydrolase superfamily protein): acts upstream of or within, IGI with GH9B18 PMID:29348141
- XTH24 (xyloglucan endotransglucosylase/hydrolase 24): acts upstream of or within, TAS PMID:11889033

GO term: plant-type cell wall loosening
The series of events causing chemical and structural alterations of an existing cellulose and pectin-containing cell wall that results in greater extensibility of the wall. An example of this is found in Arabidopsis thaliana.
Identifier: GO:0009828
Synonyms: cellulose and pectin-containing cell wall loosening
Parent terms: is a plant-type cell wall modification
